# membrane (part 1 of 2)

Organism: Homo sapiens
Source: Harmonizome dataset COMPARTMENTS Text-mining Protein Localization Evidence Scores
Set type: cellular component
Association: protein-cellular component associations from automated text-mining of biomedical literature
Measurement: association by text-mining

Double layer of lipid molecules that encloses all cells, and, in eukaryotes, many organelles; may be a single or double lipid bilayer; also includes associated proteins. (Gene Ontology, GO_0016020)

Genes (6643):
DNAH8 INS ALB CD4 DECR1 ADCY2 MGAM RHO CALM2 CALM3 CALM1 AKT1 CASP3 ALPP ALPL ALPG PLA2G1B SOD2 CFTR CAV1 CAT SRC ANXA5 FN1 BAX
ABCB1 TNF EGFR INSR CDH1 NT5E ERBB2 CD79A TF NOTCH1 DMD ATP4A ACHE ATP12A CASP8 CD44 HLA-B ICAM1 KNG1 SLC2A1 ATP11A GCG SERPINH1 IL2 CD86
CD40 TFRC PLEK B2M LYZ ERVW-1 TP53 PTH TGFB1 CD55 IL1B GUCY2C GNA11 CD59 GNA15 NPR1 GPX4 RAC1 HRAS GPX1 RAC3 ITGA2B GPX5 CASP9 LCK
FTH1 IGF1 BCL2L1 FTL PTPN11 ACP3 PDLIM7 POMC EZR SLC4A1 GJA1 F2 SST AQP2 NSF ABCG2 FASLG ITGAM LPO ACE PIGA ANK1 IL6 CSN1S1 TAC1
CD34 AQP1 C5AR1 NPPA CHRNA4 TLR4 CD80 KCNJ11 GYPE ABCC8 ABCC2 KCNMA1 TSPO PRF1 CLEC2B CDC42 F3 GSTA1 NGF GSTA4 OPRM1 NOS3 GSTA2 ITGA2 DAG1
GSTA3 SELP TJP1 ADRB2 ESR1 LAP3 SUCLG2 ANPEP JUN EPB41 AVP AQP4 VWF MUC1 PRNP PSEN1 CAV3 ABCC3 CLEC3A PARP1 MSN PTPRD CD36 TNFSF10 SCARB1
CLEC10A MME PTPN12 ADSL NDUFA1 VIP CD19 KCNQ1 CR1 SEBOX CYB5A DPP4 LYN ADAM17 RDX HSPA4 DNM2 THY1 MMP2 CSF2 TNFRSF1A PRL AQP3 LAMP1 APP
HLA-A CD9 MMP9 VCL HTR1A ANXA2 SYK VEGFA PTPN3 FYN CD5 CALCA GNRH1 GRB2 RYR1 NCAM1 BACE1 CD63 PSENEN IL2RA SLC8A1 ABCC1 SCARB2 ARPP21 LTF
ITGB3 GLB1 TNFSF13B CTNNB1 OCLN CD40LG CA2 FGF2 TRH KRAS SLC6A4 CCK SYP BCR GAPDH GOT2 STX1A ABCC4 CDKN2A CD46 IRS1 HK1 SELL COX5A GSR
MBP EDN1 BSG TRPV1 RAC2 ARF6 NPS STIM1 CNR1 LDLR TRAC CDH2 ARF1 TLR2 ZHX2 FURIN HTR3A BCL2 TPM3 NTS PLG ELANE VCAM1 REN GNAQ
SLC2A2 ABCB4 CXCL8 MPO APOE FGF1 KCNJ2 CD38 AQP5 AIFM1 TAP1 PLCG1 IL1A ADA CS KCNE1 PLN ADAM10 FADD CD81 BCHE NCSTN PLAU P2RX7 CACNA1S
NHERF1 MARCKS MIP GGT1 CDSN GUSB ADCY10 IL4 CCR5 POR JAK2 PTGS2 GYPA TSHR CTSD TRPC3 CD22 CD69 PTEN DYSF ABCA1 G6PD PTCH1 DNTT FLOT1
BFSP2 BMPR2 FUT4 GRIA1 BMP2 SNAP23 CSN3 ANXA1 HSPD1 MGAT4C ADCY8 HAMP GRP EDNRA LCT ITGA4 ADCY6 ORAI1 ERBB3 MET STAT3 THBD ADCY4 CD79B FOS
CCND1 PLA2G4A SDC1 B3GAT1 MB SELE GPER1 CXCL9 ATP2B1 ADCY7 DRD2 ADCY3 CANX MTOR HBEGF IL3 ADCY5 CRP PGR CAV2 ABCB11 ADCY9 CXCL12 CBL GHR
GYPC ATP2B2 CD47 TXN CD68 LRP2 MFGE8 TRPC1 ST14 ITGAL EEA1 MBTPS1 LAMP2 HLA-C ADCY1 AMPH NOX1 F8 MMP14 GAST ERBB4 MUC4 APH1A HBA2 IFNA1
VAPA NPY CD58 UTRN UCP2 PLA2G2A STX4 IGF1R NOX4 FSHR RET PCLAF TRPC6 PTPRC MAPK8 SYT1 EPS15 TG SERPINA4 CYP2B6 CLDN7 MDH1 PDPN FAAH BMP4
TH HBA1 HMGCR SPTB NGFR SLC22A6 TACR1 CTSB MDH2 G6PC1 ENO2 KRT7 GCGR ST8SIA2 ARRB1 CYBA SLCO1B1 CALR DLL1 CTSC LAT KCNA2 CLDN1 ANXA6 YME1L1
F2R CD276 SMPD1 LGALS7 SDC2 LEP PKM ARF3 SLC22A8 RAB1B CTNND1 AFP SAR1A PKD1 SMPD2 RAP2B TIMP2 DIABLO CD247 SI HSP90AA1 CD83 CIITA HLA-DRB1 TNFRSF1B
VDAC1 FOLR2 RPIA CRYZ PYGL PYGM MICA PPIF PYGB PLD2 EPOR ACTG1 CTSA M6PR IGHV3-30 JUP ANXA4 STOM CCL2 FOLR1 CDH5 PGRMC1 ARRB2 PROS1 STAR
VAMP2 CA9 GP9 GABBR1 FOLH1 IL10 RHAG NRAS LGALS3 PDYN SCN4A CP RNASEH2A CARD17P BST2 FGFR2 PGF ACTB CD7 SLC6A1 SLC29A1 NEDD4L SGCA KCNC1 KCNJ1
TYRO3 BDNF SMO SIRPA SPX TYROBP GNRHR SCN8A PRLR MAOB ADRB1 CSK CASQ1 CAMP FLT1 PKLR CAST GRM1 NPC1 MYD88 GP2 APOA1 FGFR1 CASQ2 VAV1
KCNQ2 KCNJ10 MAPK3 IAPP GOT1 SCD ATP5PO TRPV5 KCNJ12 PXN A4GALT RAB1A SGK1 SLC4A4 PTGDS CA4 TSG101 KCNA5 DPAGT1 QDPR CD82 SLC16A3 KCNA1 OXTR LY96
CTLA4 VIM ADORA1 KCNJ8 SLC10A1 NPPC SLC11A2 PLAT PPIG GRIN2B KDR CCKBR SLC6A7 RAB8A SLC4A3 BCL2L11 SDC4 GRIN2A HM13 GRK1 UQCRFS1 SLC18A2 PTS GOLPH3 KL
TYR ITGB2 ANXA7 SERPINC1 FXYD1 TIMP1 RAB3A CXCR4 SLC3A1 XIAP SCN3A BTK ATP7A LPA CRH HSPA8 PNOC WNK1 ARHGDIA CSH1 P2RY2 CREB1 ITGA5 BMPR1A MUL1
PYY FCGR1A AKR1B1 EDN3 CA12 PPBP PTPA MGAT5 FES PI3 SGCD FGFR3 LHCGR LALBA NME2 ERN1 UCP1 CSH2 SPP1 RHD KLRK1 MRC1 VAMP3 P2RX2 TRPV4
AQP8 LGALS1 SLC6A2 KITLG SLC26A4 PPARG C3 HAS1 SEC61A1 FLOT2 KCNN4 GRK2 NDUFA5 STXBP1 ACKR1 SLC5A5 NF2 EMD GUCY2D SCP2 CHGA SELPLG CD151 PROM1 CLCN3
CD48 CEACAM1 MAOA MUC5B PTGER4 HLA-G RBM10 IGF2R TGOLN2 GZMB SLCO1B3 CYTH1 CD2 MAPK14 SLC26A6 TSPAN16 CDIPT SLC1A5 ALK NLE1 KEL PDGFB PSEN2 ANO1 GHRH
PANX1 LCP2 KAT5 PF4 AVPR2 ALOX5 ESR2 EPCAM DHFR NOTCH4 MRPS7 NDUFAB1 ITPR1 EMP2 IGF2 IDH2 PRKN CTSS GJB1 EIF3A RGS4 BECN1 SMAD4 NEU3 SLCO2B1
MAG RHCE HLA-E RAPSN PPY RALA FLNA MMD NAPA ENTPD2 ADM MAPT KCNJ3 OPRL1 HGF NHERF2 SCN5A HRH1 ACO2 HMOX1 SLC16A4 TBK1 FOXP3 DNM1 TREH
CHAT P4HB PTHLH ITGB1 PIGR FADS2 MYLK ADAM2 ADCYAP1 IL6R SSTR2 GFAP SLC9A3 TNC JAG1 KCNA4 SAG GJB2 MUSK P2RX4 STAT1 PFKM STX3 ATP2B4 CSF1R
PTPN1 HTR2C NEDD4 GLS2 SRGN PRKD1 PTGIR PKD2 SPINT1 CD3G VPS4A ITPR3 CYP2E1 FPR1 GAL LHFPL5 MMP7 PCNA SLC27A1 FGF23 PHB1 SLC1A3 KCNH2 KRT20 ADRA1B
ITGA6 KLRA1P CCL3 TOMM40 DBH PLA2G10 TRPV6 NOG UCP3 CCKAR UGT1A1 TSPAN1 LOX CA1 ADRA2A SSTR1 AP2M1 F5 LBR CD33 TOMM20 CCR7 AP1M2 SLC1A2 TAT
TLR9 BIRC5 KCNE3 EIF2AK3 STX2 SCNN1A AOC3 OGDH CX3CR1 HPR SNAP91 UGT1A9 CADM1 SLC26A3 SRI CFH TRPC4 SAMM50 TACR2 SLC16A2 SLC12A1 PIK3C2A LMAN1 RAB27A HMGA2
TGFBR2 CLCA1 UGCG SLCO1C1 KCNJ5 SLC3A2 CAVIN1 ADRA1D SHH KCNE2 GPHN NR3C1 COL17A1 APOB MCF2 GPR162 NNT P2RX1 CD1D NUP153 RAB11A HLA-DMA F10 ENGASE MMP1
BMP7 IFITM1 DLK1 TRPM8 CD27 ATIC SLCO4A1 GLUL SLC10A2 RPE65 ICAM3 CLDN4 CD24 ADAM9 PLD1 CD53 UGT1A4 AGTR1 TIMM23 HPN AQP7 UGT1A5 NRP1 SCTR CTTN
HPRT1 MFN2 NPHS1 TRAF3 GLS NECTIN1 CA14 CD209 ATP2B3 LAMA2 KCNQ3 APAF1 NPR3 ASGR2 PRTN3 PLA2G6 ASGR1 NPTN RECK KLK3 IMMT HCN1 ZP3 DLG1 MUC2
CD3D MSH6 TMPRSS6 FCGR2B MAP2 PRSS8 CA3 UGT1A7 DNM1L ADAM12 LRP5 ADRA1A LRP6 APOH LTA DSP UGT1A8 THPO KCNK2 CUBN GPLD1 UGT1A10 RASA1 CRK GUK1
PTGS1 GSTM2 SLC25A17 GRM5 PTK7 SDHB GNAS ENPP1 IRF6 NOTCH3 ENDOG KCNJ4 SGCG PTGES JAG2 CASR SSTR5 HPX JAK1 FLT3 SLC16A7 ATP6V0A1 SLC9A1 FASN NME4
LMNA TGFBR1 SLC16A1 GDNF JAK3 ABCA4 SLC22A1 TRADD SMAD2 PNP TPO CHRM3 ATP2A2 KCNK9 CELSR3 TMPRSS15 UGT1A3 HCN2 MYH7 SDF4 RCVRN MCM8 LRPAP1 LAMB2 IL5
MTM1 MOG ABO SH3GL2 TMPRSS4 CBLIF CHRM2 FCGR2A SPHK1 PLP1 AR CD72 ANK2 DUOX1 HBG2 ITGB4 CALB2 SEC23B TGFB2 PDXK NRG1 CCR2 SLC29A2 RACK1 TRPC5
CALB1 MARCHF7 FADS1 RGS2 AQP9 TRAF6 ABCC6 ALPI EFNB2 AGER PDGFRB NME3 ASIC1 NFKBIA RAP1A GFER NOTCH2NLA PTAFR CLCA2 MUC16 HJV ENPEP NOTCH2 WT1 TIMP3
MPL ADSS2 HIF1A CD163 EDNRB PDZK1 F7 FCER2 KLRD1 KIT CX3CL1 SLC46A1 TRPA1 MADCAM1 DHX9 CXCL10 ODC1 CALCRL GJC1 SCNN1G GSN GSK3B LPL ACR ATF6
KLRC1 HGFAC VPS35 STX6 SLC34A1 TFPI GRIA2 RHOQ VAMP8 SLC25A3 CA7 PDE4A CLDN5 MAP4 DUOX2 BEST1 PPA1 NPTXR TARP HNF4A CD37 CD99 PAK1 P2RX3 F9
TGM1 GAP43 ENPP2 SPN VDR LPCAT3 CD52 CA8 HRH2 HFE NDUFB11 PRDX5 PIK3C3 NDUFS7 GP5 CLCA4 CDKN1A SLC8A2 COLQ GBA1 KLRC3 TLR3 CFP CLDN3 PAM
CRHR1 TRPM7 GPC3 ACE2 RICTOR POU2F3 TRDN ALCAM TTR HSD3B1 CSF1 SPTA1 SLC26A2 CASP2 COMT IRS2 FDX1 THBS1 NUP98 HRH3 ENTPD1 ANK3 AKAP13 HK2 HP
UMOD RAB5A SPG7 GAD2 C1S ARHGAP1 GDF5 TBXA2R HGS SDHC ATP2A1 CR2 TAPBP MC4R PFN1 BMPR1B PROCR TMPRSS2 STRA6 AREG C1R SLC11A1 ABCG1 L1CAM DGKA
SCNN1B CD200 EDA PTPRA CXCL16 ATG5 SLC30A1 MMP3 CYCS DSG3 CXCR1 ESAM SYN1 LBP AKT2 LNPEP PAG1 GRM2 DHODH PLSCR1 SORT1 GGT2P CAMK2G BPI TSKU
NTSR1 CSN2 CHPF IL7 CTSG GP1BA HEPH GRIA4 RAMP1 CEACAM8 CXCR2 IVL SERPINE1 AXL ADK CA6 COL18A1 GHRL ITGAE NPC2 RANBP2 ADRB3 DCT SAMHD1 HSP90B1
TRHR CA5B VIPR1 OPA1 YKT6 FOXM1 FCGR3A RAB10 SOS1 MGP PLCD1 PKD1P6 BACE2 HCN4 IMPDH1 RYR2 CHMP4A KRT8 F2RL1 APEH ITGB7 SLCO2A1 SLC26A5 NME1-NME2 ARHGEF1
CYP3A4 VASP SRP54 PHF12 LATS1 EPHA2 FGF7 PDC CA5A NOS2 BNIP3 DPP6 CLINT1 TPM1 CHKA DAB2 SHBG NFAT5 CBS CYBB HTT PVALB BTC B4GALNT1 RAG2
PKN1 PPP1R14A LEPR ATP2C1 SEPTIN5 PIK3CG PTPRZ1 SPAM1 CDK2 RASGRP1 PIK3CA RNASE3 PHB2 ERG PEMT WAS CRYGD VAMP1 B4GALT6 NPC1L1 ILK SLC28A1 ACSL1 ADAM15 NOX5
EXOC3 TLR1 HCK WNK4 TJP2 NDUFS4 PMP22 TNFRSF10B DBI CA13 VDAC2 SLC1A1 GJB6 SLC22A2 FECH VCP SOCS2 PEX14 DMBT1 ITGB6 EPO SLC15A1 BLNK PIP ACKR5
SORL1 SDHD GCNT1 DDIT3 SFTPC NUP214 CD8B AXIN1 CNTN2 NQO1 IL7R TRPM4 C4A ABCG5 BANF1 MFN1 RB1 MAPK1 NR3C2 GP6 SEC13 SGCB ICAM2 RTN4 SERPINB6
XBP1 NUMB CNTN5 KRT3 ADORA2A KCNQ4 BGLAP DPEP1 PFN2 ANO6 RAB2A LARS1 SDHA OSBP SMUG1 RHBG TRPV2 GLTP IL1RN SLC31A1 KCNN3 CXCR3 FST FGFR4 GSTM1
PPIA ICMT KRT5 SLC24A1 INPPL1 SLC17A5 CASP7 SERPINE2 HMGB1 CLN3 LTB4R RAPGEF1 CILK1 PISD RHCG PICK1 CDK4 FKBP1A FSCN1 SLC20A2 STXBP3 MCOLN1 RGS7 SNX1 PLCG2
DSG1 ITGB8 OPRK1 WNT3A CLIC1 ITGAV PRDX6 TNFSF11 MYO6 F12 CD6 RRAS RBPJ TRIM37 BIN1 FAP CENPV GPBAR1 CHMP4B KRT18 BMP6 IFNAR2 ENPP3 SLC4A11 ITK
PLCB1 S100A10 CNTF CACNA1B THUMPD1 MYOD1 TECTA SLC7A5 CLCNKB EHD1 KCNK10 SSTR4 CYB5R3 IDE CATSPER1 RBSN SLC12A3 ITGA3 TFAM NFASC NMB PNPLA2 ATP8B1 S1PR1 ABCB6
KCNK4 SSTR3 EFNB1 SERPINB1 CTSL RTN4R CASP10 BDKRB2 RAG1 PDSS1 TPR TRIP10 GPC1 PNMA2 PITPNA SLC28A2 LYVE1 SACS CNOT2 TRPC7 NID1 C1QBP TAMALIN MRAP PMEL
LDHA TIMM44 SLC7A7 PRIMA1 STX8 GAB2 GC CAPN2 GCNT4 PAH CSF2RA AGPS TACR3 RIPK4 PLAUR TREM1 SLC40A1 PTDSS1 LY75 MIF KRT19 IARS1 PNPLA6 UGT1A6 GUCA1B
CYP1A2 LGALS4 KCNQ5 MMEL1 GPI MCAM TNS1 KCNC4 PFN4 GET3 SLC6A19 XPO1 RGS16 NES IGFBP1 SFTPB DHCR24 CEACAM6 PRRC2A SYT7 PDE5A PTPN6 PALS1 STIM2 ADGRE5
PTPRB NPHS2 PSMC6 DNAJC6 CEL TALDO1 IFNB1 LIM2 MLN SEMA4D MAP3K20 CALCR GH1 TFR2 ASIC2 F11R APBB1 CPE CD74 SLC27A4 CDCP1 ABCG4 ROS1 CTRL SLC35A2
ENTPD5 RPS6KB1 NOXO1 ANO2 MYOG SLC4A2 IL15 TNFRSF13C TNFRSF11B FRS2 MMUT NOX3 SLC2A5 CFD CPM ATP7B PDGFRA LPAR2 MAEA CXCL1 MYOF ALLC SREBF2 SLC2A9 PCYT1A
TES GDI2 SLC9A6 SCN10A IGKV1-17 APLP2 PHEX HTRA2 PSMA7 NR1H4 TCN2 PTPRJ CACNA1G NKX2-1 FCER1G NCR1 RHOB MMP25 S100B FZD1 GABARAP CCL5 PPARA GCK SLC7A11
EWSR1 CABIN1 INA COX4I1 SMAD3 DGKQ DMRTA1 LTBR GRIP1 SLC5A1 GCNT2 CYP2D6 RAMP2 ZMPSTE24 GJA8 LOXL1 S100A9 IFITM3 ABCC5 MYC CSF3R GJA3 TGM2 SCN2A AP2B1
FPR2 GIPC1 EPX IFITM5 SEMA3A PRODH SLC25A16 MAVS TIAM1 FGR CD1C EGR1 C19orf48P SLC19A1 BORA TRIM72 SPAG9 CCR3 NRCAM MMP8 GIP PTH1R SMPD3 ABCG8 OSGEP
RDH11 CYP26A1 CLU CFI USH2A ARHGEF12 NUTF2 CASP6 UNC13B C1QTNF5 SURF1 SDC3 NOXA1 NDUFS8 PCTP ADH5 EPB41L2 SLC13A3 FXYD5 ENG RER1 EXOC7 RPSA ST6GAL1 AHSG
SLC16A8 CAPNS1 IDH1 HSPA9 CERT1 LAT2 PDPK1 MC2R TMEFF2 TBC1D4 HMGA1 AKAP1 SLC22A11 GAS6 MLANA MPZ CNP CYP1A1 SNTA1 SLC18A3 RIPK1 PNLIP CYP2D7 NMT1 SCAP
GRPR RGPD3 ARSA ACP2 GLE1 OGT SLC2A12 UBE2S CORIN TLR7 DLL4 SLC23A1 ATN1 RAB43 RAB3D FUT2 NF1 RFX1 INPP5D CDH13 HADHA MEP1A ABL1 GNB5 MAL
IQGAP1 ERF TYMS NPEPPS NUP107 ACAN CPB1 DOCK1 CASK STX5 CXADR SKAP2 CLCN1 SREBF1 WNT1 PPP1R12A FCGRT LGALS3BP EBAG9 CCR1 RAP1B DERL1 CFLAR UPK3A SIRT1
ASPH TMPRSS3 IFNAR1 NTRK1 TLR5 SLC9A5 CD70 DCTN1 CFB WNT5A SNX9 ASPN COPB1 PARD6A NTN1 KLRB1 SNAP25 CCN2 NPPB SLC2A6 DHDH PTGDR TRPM6 TMC1 GLI1
CYP2C9 VPS29 MTO1 PAX2 SLC5A2 PODXL FGD1 NUP62 RUNX2 CD14 GNLY ISYNA1 PITPNB ABHD14A AQP6 SPARC RIGI APC PLOD1 LCAT AFDN MFF OAT SYVN1 LIFR
PRKG1 MYO5A SLC22A3 TNFRSF14 GJD2 TYK2 RPH3A REL CNTNAP1 SLC26A7 EPN1 EFNA5 PIK3CB CXCR6 USE1 KLK11 CTNNBIP1 KCNJ16 SSPN PEX19 CCL4 SCO2 LTC4S RAB35 LAG3
NRXN1 RALB EMP1 SLC34A2 HPSE RGS3 SLURP1 SOCS3 IL13 CEPT1 CACNA1H FMN1 JMJD6 VANGL2 RAN FXN THOP1 ANGPT1 CLTC ID1 TUBA1A GET1 EXOC2 RAE1 GSS
BAIAP2 PLCB2 MCHR1 CDR1 LEMD3 IFNGR1 PLTP SLC22A5 ADAM19 SEMA7A C9 ECE1 HIP1 RHOD SGK3 PTPRF MPIG6B PCSK7 SMAD5 AMFR ATP1A4 GJA4 DRD3 PGK1 GRIK1
FXYD3 NEO1 CHL1 SRPRA BDKRB1 HDAC9 CKM RFX5 ADO IGFBP3 CCNB1 TRPV3 PGRMC2 APLP1 SLC9A9 HTRA1 BIRC2 PLXNB1 PLIN2 ASAH2 GNB3 TEK ADRA2B ENTPD3 CD177
BCAP31 KSR1 WASL TRPM3 SLC39A4 PICALM ENO1 FLNC S100G ADORA3 SLC38A2 EPHB4 MEP1B ATRN HAS2 CD1B CLTRN VDAC3 SIGLEC10 BSND PAX5 PSAP AHNAK AMY2A ACVR2A
CAMLG FDFT1 AMPD2 SLC14A1 GNG8 CDAN1 IFT122 SLC2A8 CAPN3 SUMF2 CDK1 SQSTM1 OCRL DHRS2 EPHB2 PDCL TSPAN8 SNED1 PC APPL1 MYO1A ATG7 AGT FYB1 ADAM8
CALD1 LAMP3 ORAI3 RFXANK LDB3 SMAD7 SLC12A7 TAFAZZIN EPGN ROCK1 PVR ATP6V0A2 CSNK2B NDUFS3 VTI1B KRT14 MTHFR PSCA SLC25A20 LIPE CALCOCO2 XK NOD2 MYO5B STAT6
OSTC DNAJC5 IL1R1 CDKN1B SERPINF2 IRF3 STC1 GNAT3 GZMA MBOAT2 HTR1B NMBR LMNB1 SRRM2 GK TECTB FBP1 GPR176 SLC22A9 PLA2G2D PRKD3 DAND5 CCL13 PIKFYVE SERPINA6
PLA2R1 CCL21 STEAP1 SH2D3A ATP1A1 ADAM28 ACTN4 MDM2 FKTN ADIPOR1 HPD MMP13 CHMP2A ATP2A3 MARCKSL1 MC1R RCE1 DPM1 ACVR1 ABCA3 CLCN2 YES1 TIRAP ATP6AP2 DCXR
APRT ADD1 PKD2L1 LRAT ITM2B INPP5A KCNK18 NEU2 RPN1 SLN ABCD1 KCNB1 ELP1 SLC9A2 UBE2H WFS1 BMP1 TLR6 GZMM CD2AP SRRM1 CAMK2B NOL3 EEF2 NDUFV1
PAQR7 PLS1 CYP51A1 SYT2 LPP SLC5A8 ABCA2 DLD RAMP3 PYCR1 CST3 FZD2 UBE2K IFNA2 OLR1 PAPSS1 REEP5 SLC1A6 DCN MYO1E CHMP6 NBPF10 SERPINB8 PEX3 HSPG2
RAF1 VKORC1 TGFB3 AKAP17A CNTN1 EPB41L1 ULK1 MYO1G MON1A CD200R1 SLC37A1 PCSK6 ICAM5 DSCAM PTK2 AOC2 SCN1B PDIA3 CHRD TPI1 A1BG HAS3 SQLE KCNAB1 AQP10
MSLN PTN MLX SLC47A1 TNFSF8 MARVELD2 RYR3 SLC17A7 STT3A SHMT1 KLHL27 GRIK4 SLC5A6 TMEM11 B3GALNT1 BSN CWC15 NUCLEOLIN FDXR RAB11B EHD2 PCDH11Y GLP1R CYP2J2 HIP1R
RASD1 NTF4 AKAP12 SLC36A1 CHRNA1 DMTN RGS7BP B4GALNT2 RALGDS STX16 PPP1CA GALC UPK1B CYSLTR2 JPH2 LORICRIN ZP2 CCL20 HSF4 ASB14 ILF3 BCL6 SLCO1A2 LGALS9 EIF4G2
KMT2A PPT1 RAB27B MMP16 IL31RA CKAP4 RGMA CPA6 VEGFC MYO1C RGS9BP KIR2DL1 MARK2 SLC7A9 DVL1 PCDH11X SLC38A1 ANO5 COQ9 NDUFV2 PTPRN FCER1A HPGDS STX7 FBXO17
KCNA6 COQ2 SLC22A12 SNAPIN RAPGEF3 SLC7A8 DGAT1 TIMM22 TIMM17A CARS1 SH3TC2 CCL19 SLC25A27 KLRC2 SOD1 MSMB DRD4 ABCC9 CIB1 XPNPEP1 MICB PCDH8 CORT MARCHF1 CPD
MSX1 PCYT1B UTS2 KIF5B PTGFR CYP7A1 SLC25A18 CMA1 B3GAT2 AIF1 CD248 CDK5 CACNA1A NDUFS1 ADRA2C CDR2 HEXA SNX2 SLC14A2 SNTB1 NRP2 SHPK GCDH PPEF1 PRDX2
ARSH KLB MGST1 SGCE VLDLR XDH MOGS PLPP3 BAD TNFRSF10A GML INSIG1 RLBP1 ADGRL1 PDP1 CRIM1 ARF5 FLNB KTN1 TNNT1 DNASE1 EXOC6 DENND2B FZD4 MIB1
CXCL11 MUC3A TFF3 CLDN11 GM2A IFNG SNHG12 EVPL PREP TRAF1 FSCN2 GGA1 TXNDC9 BCAM AASDHPPT FABP3 RBMS1 RFXAP PPP2CA CDH11 NLRX1 SLC12A6 FKBP2 DLG4 ARHGEF7
ATP6AP1 TOP1 NPR2 SCO1 SLC13A2 TPT1 FRZB ZP4 SLC5A7 UGT2B7 C8B OMG SH2D3C DSG2 SLC26A9 FFAR1 BST1 HBE1 GSTP1 YJU2B ARHGAP35 BCS1L ERAS CRAT UNC13A
ESCO2 DPP8 KLKB1 MTR FLG FXYD4 RNPEP RNGTT SYNE1 DES LRIG1 ICAM4 STX1B PATJ MERTK FIG4 CTSK HCRT ATG12 CLNS1A VPS4B ATG16L1 IL4R ROM1 CYP11B2
VPS28 RGN NAGA SLC6A6 IBSP TMPO RGS1 TBX1 PIP4K2A CYLD DKK1 PIDD1 PREB DOLK CYS1 CSPG4 LONP1 RAB3B SERPINA5 MLC1 CHMP3 NTF3 STK11 AIRE KCNE4
PLPP1 PPP4C TNFRSF11A OSM ATP8A1 SYNJ1 CSNK2A1 UGP2 SLC51A TICAM2 GRIN2D ETS1 CLCN5 CGN DNAJB1 ANXA3 NEU4 PPP3CA CYBRD1 SP6 KLK1 HAND2 TTPA ZYX PPP5C
MIXL1 GHRHR SERPINA1 ENTPD8 SP8 C2 UPK2 CPLX1 RAB18 SLC26A1 NEXN RIC8A SEC24B ACVRL1 CNTNAP2 CD1E LDHB BTNL2 VCAN MS4A1 TOB1 WIPI1 AZU1 CDX2 SLC5A4
SEC62 IL18 CRB1 CTNNA1 LGI1 PDZK1IP1 TCF3 HSPA5 LYPLA1 ACVR1B OTOF RASGRP3 NDUFA13 PEX16 MUC6 IRF1 AAAS NANOG ART3 LAX1 IL4I1 PTPRM NKX6-2 RAB25 SERPINA2
RGS11 CLPS SEMA6A FSCN3 GJA5 SELENOS FRY SOS2 PKHD1 AK1 RAB4A ECI1 COPE DLG3 MRS2 PPP2CB ASRGL1 VAMP4 ADIPOR2 HMBS CHPT1 SEC63 SEL1L MAP2K1 IMPDH2
MMP17 PLIN1 TNFRSF12A SARS1 IL2RG HLA-DRB4 CEACAM5 DAPP1 PPP3CC GALE TNFRSF8 TIMM10 ABCC10 LRRK2 PPP3CB ARAF HLA-DPB1 NDUFS2 HPCA TMBIM6 PCK1 PPOX SHB THTPA KIRREL1
KCNAB2 MUC7 MUC13 EPHB3 WASHC1 ANG DDOST TMPRSS11D COL13A1 TST CLDN16 NOS1 PTPN13 RELN SYTL4 ATG3 RGS14 SRPX2 ATP1A2 SDCBP GPR3 ART4 SCX NRTN ACTA1
NCR3 RAB13 ATL1 CYP20A1 NUP133 AANAT VSX1 SOX9 IRAK1 PCK2 APBB1IP NLGN1 CRYGS CISD1 PPP6C CRYAB HSD11B2 CHCHD4 HADH LETM1 ZP1 ARG2 NCF1 SMAD6 SIL1
CKB UPK1A WASH6P CPT2 RARA RABEP1 RPS6 HSD17B6 TGFBI DDR1 PTOV1 KLK7 CTNND2 INPP5B PSD CD207 CSF3 RGS6 CRHR2 TIA1 KDELR1 IZUMO1 MAP1LC3B CLEC4M CYP1B1
IMPA1 PPP1CB RAB40AL S100A8 ATM NELFCD LILRP1 ABCA7 FNBP1 CD28 CHM PPP1CC RGS5 ATP1A3 LUM MX1 ID3 PON1 GGCX ABCA8 AGAP2 HEXD ROCK1P1 PTGIS GRIN2C
KCNE5 MKI67 PIGM CNGA3 TBXAS1 CRY1 WASH7P RAP2A LILRA6 SLC22A10 MCRIP2 EMB NUP88 ARHGDIB ARHGEF9 ITCH PHYH PRSS3 IRAK4 TSPAN7 HSD17B1P1 IGFBP2 HES5 GLG1 POPDC1
RASA3 KLRG1 SLC15A4 MPDZ TENM1 TNFRSF13B WNT2 HSD11B1 GAS1 S1PR2 FBL BOC STARD13 TNNI3 KCNK3 CAVIN2 CYP21A2 ARG1 MGST2 SHKBP1 SPRY1 INSL3 SCGB1A1 CKMT1B HAVCR1
RHBDL1 SLC44A1 HBB BIRC3 CYTH2 CLN8 DPEP2 ACVR2B MN1 ADAM22 COX10 UQCRC2 PGAP3 SLC4A9 LDHAL6A TNK2 ALOX12 LY6E RGS19 TPH1 ATP1B1 TTN COL7A1 PIGG GHSR
SLC32A1 GAD1 GPANK1 DTNB LCN2 SLC39A14 AP1M1 TNNT2 GPR148 RND3 USO1 VPS36 P4HTM STS DPT SLC35B2 MDK CPLX2 RELA RANGAP1 ETFDH PTGES2 SORD FXYD2 PLIN3
TLCD3A ARHGAP18 CNTN3 SLC51B RNASE2 CAND2 SLC24A3 RBP4 ROBO1 XPNPEP2 ZFYVE9 LEF1 CCND2 TKFC PRB3 SLPI RBMS2 RGS8 NDUFB9 NAV1 PTK2B ADD2 C3AR1 SUCLG1 IL11
FER MBL2 STAT5B PER1 FA2H PIGN PIK3R4 CLPTM1L TYRP1 DNAJC19 CLPP GPAA1 CKMT2 CHRNB2 NCF1C FGF21 BBS2 KIR3DL1 LTB LAPTM4B SNTB2 LRRTM2 ABCB9 CLDN18 PIGP
TPSG1 MYO1B ASPSCR1 TBP SLC29A4 CHRM1 CDK6 SULT2A1 SLC39A6 ATR FUT1 MLNR TMTC1 APOA2 CCR6 GLA BEST2 CERK AHR CNGA2 PDE4D EPHA4 B4GALT5 DAD1 EFS
TP63 CMTM5 FCF1 RRAS2 SELENOI SLC30A4 CES1 NR0B1 ART1 MC3R PCYT2 ACTG2 ZFYVE1 EFNA1 MGLL UBR5 MTTP PMP2 POLG ADAM33 GRAP2 SIGLEC7 NECTIN2 HEY1 KIDINS220
SAA1 CDH23 ARHGAP45 MGAT3 FGF19 GALR2 OR10A4 GYG1 LINGO1 DSC3 TMBIM4 SYPL2 BCL10 GPR135 KIR2DL3 MUC12 TMED10 SKAP1 SOX2 TAS1R3 COASY CLEC1B COLEC12 MNX1 PPP3R1
NLN RBFOX3 FLT4 RANBP1 NPLOC4 GNS RPA3 LRBA NT5C2 LMAN2 PIGT DDC RAPGEF4 SERPINA10 KIR3DL2 DOC2B TIMM9 MELTF GNAZ RPN2 CRKL MAL2 COPB2 PITPNM1 CTF1
TERT RYK PERP EEF1A1 GOLGA4 DPEP3 NXF1 LDHC LRSAM1 ACOT7 POMGNT1 GAL3ST1 GRM4 TMC2 ACTN1 BRS3 NR1I2 LINS1 CHRNE CLDN6 TIMM50 VTA1 PAK2 SERPINA7 HLA-DQA1
STAT5A SNX27 NRF1 OTC GIPR ALAD SLC12A2 STX11 DPP9 MC5R IKBKB PANX2 GDPD5 AMPD3 DCK DOK1 HLA-DRB5 SYT4 HPSE2 ZNRF3 DGKD BCKDHA LGR4 TAC3 NEUROD1
ATF4 SLC7A6 DCD ABCD3 RND1 NCS1 PIGL TACSTD2 RABAC1 ANKH GAK CTU2 DHCR7 PROC GPNMB IDO1 CMAS CPA1 ASAP1 GP1BB ALDOA LIN7A FUT7 CHGB CPA2
FGF10 AMPD1 MYH6 GGA3 KARS1 GALP EPHX1 NPFF ITGAX PENK NIT1 B4GALT1 RAB6A GCSAM TP53INP1 IRF4 CPN1 OPRD1 VIL1 NRG2 CLN6 SP7 STXBP2 PALM EREG
RGR PACSIN2 VPREB1 DAO MAN1B1 FAT1 CDH17 HCAR2 CD300LF SLC4A8 EMP3 TRPM5 LGR5 SHC1 SIRT3 GAA P2RY6 ITGA7 PYCARD RXFP2 HDC ITGA1 MAPK9 TJP3 PTMS
PARK7 SUOX KCNK6 PLXNA1 OCSTAMP GPR152 EIF4EBP1 VPS25 LILRB1 IHH STING1 NT5C1A LPAR1 SYT3 EBF1 HAND1 GALR1 SLC2A14 PKP1 BDH1 HPGD SP1 SOAT1 HLA-DQB3 ADGRE2
GRB10 TLK2 GOSR2 LYPD3 VAV2 CTNS PACS2 PLLP PTPRK UNC13D GATA4 UGT2B4 ST6GAL2 SLMAP PLAA AURKA SPPL2B BAK1 MLYCD TNFRSF18 POTEF HTN3 CFL1 SLC2A4 ACTA2
LPAR3 SLC20A1 MYO7A GMPS SLC25A1 COA8 RNASE1 NOD1 HEY2 VPS11 SRF MARK3 DDX19B CTNNA3 CNGB3 TKT STEAP4 OR3A1 NCCRP1 CREB3L3 ADAP1 PRSS1 NMU PRRT2 SERPING1
EXOC5 KCNJ9 CNTFR NUP93 WARS1 HRC DYRK1A SYTL2 NCK1 CXCR5 SMAD9 SPPL2A RNF43 MMP11 MMP10 KCP STK4 SCRIB SCFD1 SUN1 PLXDC1 CD164 MTMR2 TLR8 DAPK1
TNFRSF25 RBP3 PIK3CD ZNF77 AQP11 ARF4 PI4KB SNX3 FKBP4 SPTAN1 ATP5PF NTM PROK2 ENTPD4 ATP5F1E NUP155 RAB11FIP1 CHMP2B SGMS1 NPTX2 PACS1 PIGH FKRP SLC19A2 ACT
MMP12 HTR1D FUT3 AFG3L2 ANO3 EPHX2 CCL25 NLRP3 GPAM NOTO IRF7 HOMER1 HRH4 GGT5 FZD8 TMC6 PER2 TOLLIP UNK CPVL SLC30A5 UNC5B PEG10 KRT1 TRPM1
GPR4 HDX MSRA GGT7 SLAMF1 FDPS ESX1 TNFSF9 EFNA2 PTPRS GOLIM4 ACLY BLK CNMD MVP STX18 SCN1A PAQR8 LST1 ORAI2 SLC60A2 ITSN1 MEFV ADAM23 RHEB
CREB3L4 FKBP8 KCNC2 PAF1 ABCC11 SLC16A10 SCUBE2 GDF9 BMX HYAL2 UNC5A ANTXR1 DGAT2 MAN1A1 POTEI FGF4 PPAT TECR CLMP CCL17 ATP8A2 OVGP1 ANGPT2 BID PACSIN3
FLAD1 SNRNP40 GLRA1 MAP4K5 C5 MASP1 GPX3 PRSS21 TGFA HAX1 CLCN6 PDE6C DCPS SLITRK1 HMOX2 MYBPC1 GPR55 SCGB1D1 DEFB4A UCN TAGLN PDE3B SMARCA2 BEST4 SORBS1
MLKL OTOG PSPN MFRP ETFA SLC17A6 LAIR1 SV2A CSPG5 KREMEN1 IGHV5-51 ATAD3A AATF DUOXA2 GORASP2 NCF2 ACYP1 SH2D1A BMP15 ACTN2 LIN7C LSR BIN2 GDI1 CKMT1A
UGT2B15 S100A11 CD1A EPHA3 NGB GRB7 ROCK2 HDLBP CLEC5A ANO4 ULBP1 MSX2 CD3E KRT15 EN1 MPP3 CGB3 EIF2S1 SRR PLVAP GNGT1 DVL2 TNFSF4 CD320 PIN1
PLXNA2 SCAMP1 CGB8 SFTPD GZMK FAS GANC LRRC32 ABCD2 SLC34A3 NHERF4 PRPH2 H2AX DMPK SLC31A2 TLN1 CGA IYD WDFY2 PRKAR1A TIMM8A NFE2L2 COPA CRLS1 GGT6
HLA-DOB JAM3 CPSF4 FBXL20 EPHA1 GOPC BCAR1 S1PR5 PTPRR CHORDC1 ABAT SLC4A5 HVCN1 OPTN FAIM2 MUC17 PRKCA C6 TXN2 NAMPT S100A4 ELF3 SLC13A1 BLOC1S6 GNPAT
GMPR2 LRG1 ARVCF AHCTF1 ZFYVE27 PEX26 SLC26A11 PLA2G5 NFATC1 STOML2 GLIS2 CHRNA2 FZD7 TPBG TFAP2A EFEMP1 BET1 SLC5A11 SNX17 H2AC18 H2AC19 H2AC20 LRP8 SLC37A4 TMEFF1
GCH1 NDUFAF1 SIGLEC8 ZAN FXYD7 PPL TOMM7 BRCA1 STEAP3 SIK1 GGTLC1 ALDOB SGMS2 SETD7 NALCN TM4SF1 ACYP2 SLC22A4 ASB16 SACK1B HSPA1A ACAD9 GLRA2 BTLA S1PR3
CYP2C8 TYMP LSS ELN SET PAX7 AICDA GDAP1 RALBP1 MTSS1 HOPX VPS26A KCNB2 GCLC IFITM2 INSIG2 CHRFAM7A PRP4K FOXO1 PNMT CPT1A CNGB1 PGLS PLBD2 KCNH5
ERLIN2 ISCU IGLV2-8 IPO7 CD300A KIR2DL2 UBE2G2 PINK1 NME1 LRRTM3 SLC6A3 GDF2 CD8A FBN1 RASGRP4 ACCS SCAMP2 EPS15L1 APLNR RHOA GJB3 CRLF1 RGS20 MST1 BMP3
DBN1 PEX1 ALDOC NXT1 DSC2 GIT1 DDR2 CCR8 BSCL2 PROS2P GPR37 SPINT2 SMURF1 ANTXR2 CCL22 CXCL5 SNX5 FERMT3 TIE1 SLC39A8 MRPL49 PROM2 MUC21 TM4SF5 CLEC4A
TLK1 VPS45 MTCH2 SIGLEC14 RAP1GAP KIR2DS4 HADHB AMBP DCLK3 MSTN AXIN2 UVRAG PPARGC1A EDN2 H3-3B H3-3A ACD MGST3 CTSE ANO9 ALG1 BTG3 AK2 ATOX1 NDRG1
GRIA3 CD160 MVD AMER1 ALDH3A2 GDF15 REM1 SLC44A2 CXCL2 TOM1 DEFA1B CDC25C ATP13A1 STAM RDH5 ANO10 FCN2 CLDN8 SLC8B1 CEMIP2 OPN4 ZNF135 SLCO4C1 SCG2 PTGDR2
APOLD1 GART S100A6 HSH2D HEPACAM CHMP5 GLDN RGS12 PAOX CD93 SDHAF2 TREX2 SLC7A1 DCSTAMP LTA4H MMP24 SGTA PTPRN2 TMX3 ANXA8 RSPO1 GGA2 SLC38A5 POLDIP3 PARL
